# mitochondrial complex V (ATP synthase) deficiency nuclear type 4B

Organism: Homo sapiens
Source: Alliance of Genome Resources disease annotations
Evidence codes: IAGP association of genotype and phenotype

A mitochondrial complex V (ATP synthase) deficiency nuclear type 4 characterized by onset at birth of horizontal and vertical nystagmus, abnormal primitive reflexes, and tonus dysregulation, followed by fatal encephalopathy that has material basis in autosomal recessive inheritance.

Associated genes (1):
- ATP5F1A (ATP synthase F1 subunit alpha): implicated, IAGP

Identifier: DOID:0070462
Synonyms: MC5DN4B; mitochondrial complex V (ATP synthase) deficiency, nuclear type 4B, encephalopathic type
Parent terms: is a autosomal recessive disease; is a mitochondrial complex V (ATP synthase) deficiency nuclear type 4
